Organism: Homo sapiens
Source: KEA3, GTEx.coexp library
Content: genes co-expressed with the kinase across GTEx samples

Co-expressed genes (300):
SMIM30, QRSL1, PDHX, ATP5PF, LINC01128, NDUFS6, CLIC5, FSD2, TACO1, PLA2G15, SPAG7, ATP5F1D, TMEM143, AK1, DDO, GJA3, COX5B, COX10, ALPK2, COX17, LRRC10, NDUFB9, MYOM1, CSRP3, KGD4,
NDUFS8, PROB1, TNNI3K, MRPS23, LSMEM2, IDI2-AS1, TMEM65, SDHB, IMMT, TNNC1, NDUFB11, CKMT2, ATP5PO, NTMT2, DLD, MLIP, PDHA1, LRRC39, MYLK3, LRRC2, ANKRD9, UQCC5, ATPAF2, MYL2, MYH7B,
MRPS9, ATP5PD, STYXL2, PTGES2, NDUFS7, EPS15L1, ATP5F1A, RILP, LDB3, CDIN1, MLYCD, S100A1, NDUFV2, LINC01460, SMYD2, FASTKD5, HSPB3, UNC45B, FUNDC2, TMOD1, PKP2, PRKAA2, ITGB1BP2, UQCRQ, RYR2,
FILIP1, ATP5MF, KRABD2, MYL12A, RPP25L, NPY6RP, TCAP, DOK7, NDUFB5, MYL3, LRRFIP2, GYS1, ACTN2, NDUFB7, ATP5PB, SLC25A30, UQCC2, NDUFA12, EMC6, UQCRC1, COQ3, PRKACA, MRPS18B, AIFM1, UQCRFS1,
PEBP4, COX6A2, RD3L, COX5A, RNFT1-DT, MRPS24, SMCO1, SLC25A3, NDUFS1, COX6B1, DTWD2, VDAC2, HHATL, ADPRHL1, MFN2, ETFDH, MRPS10, TECRL, SMYD1, COQ10A, FITM2, CMYA5, VDAC1, COX8A, MCRS1,
TACC2, NDUFA1, GTF3A, NDUFB10, MYPN, MRPS22, IDH2, HRC, PFKM, UQCRB, FABP3, FITM1, CASQ2, ATP2A2, MYH7, ACO2, MALSU1, NUDT8, NMNAT1, SYNPO2L, DGLUCY, ALPK3, SRL, ZNF106, HADHB,
MDH2, NRAP, LINC02502, ECI1, NDUFAF1, RAF1, SLC25A4, CHCHD3, RILPL1, GPD1L, MRPL15, LINC01505, NMRK2, LINC00881, CYC1, CHCHD10, MRPS16, FHOD3, NAV2-AS2, KLHL31, ATP5F1B, LRRC14B, COX7A1, TIMMDC1, SDHA,
MYOM3, LMOD2, SNRNP35, UQCR11, THAP4, NOAZFP, RTN4IP1, HSPB7, PSMD7, PACSIN3, FH, MACROD1, MRS2, NDUFAB1, ATP5F1C, ASB10, GOT2, DCUN1D2, UQCRH, MRPS7, HADHA, PLPP7, FASTKD4, OPA3, CCDC141,
PDE4DIP, MB, TNNI3, OBSCN, ESRRA, NDUFV1, HAX1, OGDH, DLAT, COX7B, PDHB, HSDL2, TRPT1, POLDIP2, COPS5, MAPDA, TMEM182, DMAC2, NDUFA9, SLC25A11, BZW2, USP28, NDUFB6, ASB11, NDUFC1,
NDUFA7, RPL3L, AFG3L2, PTGES3L, RBM24, TIMM8B, C19orf47, GOT1, NDUFB4, NDUFS2, PRKAG1, MYBPC3, NKX2-5, PERM1, POPDC2, CPT1B, SGCG, NDUFB1, PRADC1, LAPTM4B, ATP5MC1, PDLIM5, MYOM2, MRPL2, MRPL58,
NDUFB2, ATP5ME, LINC02517, LINC01186, SCN5A, NNT, MRPL12, RRAGD, PSMB6, MRPL46, MTIF3, PTDSS1, DAND5, DECR1, TRIM54, HCCS, SIRT5, NDUFV3, HIGD2A, EIF3K, NDUFA6, SLC41A1, NDUFA8, ARMH3, ATP5MC3,
TNNT2, ECSIT, PPP2R3B, CS, MYO18B, MRPS30, UQCRC2, UQCRHL, SAMM50, NEBL, SMPX, NIPSNAP2, CYCS, IDH3B, COQ9, TIMM21, NDUFB3, UQCR10, ETFA, RBM20, ECH1, MYOZ2, FBXO40, PTP4A3, MAPKAPK2

Kinase: MAPKAPK3 (MAPK activated protein kinase 3)
